Compound: GCN2 activator-1
Species: Homo sapiens
Database: Probes & Drugs

Targets (15):
- NPC1 (NPC intracellular cholesterol transporter 1): biochemical pActivity 6.25
- POLB (DNA polymerase beta): biochemical pActivity 5.0
- MEN1 (menin 1): biochemical pActivity 4.55
- RAB9A (RAB9A, member RAS oncogene family): biochemical pActivity 6.25
- HTT (huntingtin): biochemical pActivity 4.6
- TDP1 (tyrosyl-DNA phosphodiesterase 1): biochemical pActivity 4.05
- MAPT (microtubule associated protein tau): biochemical pActivity 5.4
- MCL1 (MCL1 apoptosis regulator, BCL2 family member): biochemical pActivity 5.43
- ALDH1A1 (aldehyde dehydrogenase 1 family member A1): biochemical pActivity 4.6
- RORC (RAR related orphan receptor C): biochemical pActivity 4.9
- APEX1 (apurinic/apyrimidinic endodeoxyribonuclease 1): biochemical pActivity 5.05
- SMN1 (survival of motor neuron 1, telomeric): biochemical pActivity 5.25
- AMPC: biochemical pActivity 4.75
- THRB (thyroid hormone receptor beta): biochemical pActivity 4.4
- KMT2A (lysine methyltransferase 2A): biochemical pActivity 4.55
